Organism: Xenopus laevis
Source: Gene Ontology annotations
Aspect: biological process
Evidence codes: IEA electronic annotation

Genes annotated directly (1):
- plat.L: acts upstream of or within, IEA

GO term: plasminogen activation
The process in which inactive plasminogen is processed to active plasmin. This process includes cleavage at an internal Arg-Val site to form an N-terminal A-chain and C-terminal B-chain held together by a disulfide bond, and can include further proteolytic cleavage events to remove the preactivation peptide.
Identifier: GO:0031639
Synonyms: cleavage of plasminogen to plasmin
Parent terms: is a zymogen activation
